# ALLOXAN

Organism: Homo sapiens
Source: Probes & Drugs

Targets (8):
- BLM (BLM RecQ like helicase): biochemical pActivity 4.4
- FBXO3 (F-box protein 3): biochemical pActivity 4.8
- FFP: biochemical pActivity 4.85
- KDM4E (lysine demethylase 4E): biochemical pActivity 5.55
- MAPT (microtubule associated protein tau): biochemical pActivity 5.57
- OGT (O-linked N-acetylglucosamine (GlcNAc) transferase): biochemical pActivity 4.0
- RECQL (RecQ like helicase): biochemical pActivity 4.4
- USP2 (ubiquitin specific peptidase 2): biochemical pActivity 5.0
